Organism: Bos taurus
Source: Gene Ontology annotations
Aspect: cellular component
Evidence codes: IBA biological aspect of ancestor; IEA electronic annotation; ISS sequence or structural similarity

Genes annotated directly (5):
- AHRR: part of, IBA
- AIP: part of, IEA
- ARNT: part of, IBA
- ARNT2: part of, IBA
- HSP90AB1 (heat shock protein 90 alpha family class B member 1): part of, ISS

GO term: aryl hydrocarbon receptor complex
A protein complex that acts as an aryl hydrocarbon (Ah) receptor. Cytosolic and nuclear Ah receptor complexes have different subunit composition, but both contain the ligand-binding subunit AhR.
Identifier: GO:0034751
Synonyms: AhR complex; AHRC
Parent terms: is a signaling receptor complex; is a intracellular protein-containing complex
Child terms with annotated genes: nuclear aryl hydrocarbon receptor complex (1)
